microRNA set: GO0003203 endocardial cushion morphogenesis
Species: Mus musculus
Database: miEAA, miRWalk GO mature

microRNAs (6):
mmu-miR-124-3p, mmu-miR-145a-5p, mmu-miR-146a-5p, mmu-miR-34a-5p, mmu-miR-541-5p, mmu-miR-9-5p
